Organism: Drosophila melanogaster
Source: FlyEnrichr library GO Biological Process GeneRIF Predicted zscore
Set type: genes predicted for the term from their co-expression with genes already linked to it

Genes (10):
da, Hsf, POSH, Kat60, Sec15, nito, mus101, hang, H, dx

Gene set: cellular response to anoxia (GO:0071454)
